microRNA set: CDYL
Species: Homo sapiens
Database: miEAA, miRTarBase mature

microRNAs (1):
- hsa-miR-141-3p
